# Maf (MAF bZIP transcription factor) (part 2 of 3)

Organism: Mus musculus
Source: UniBind robust binding sites
Method: ChIP-seq peaks with a well-placed motif match, within 1000 bases of a transcription start site; from most of the collection's experiments

Genes with a site, most supported first, continued:
Orc1, Prpf38a, Rnf11, Cdkn2c, Foxd2os, Atpaf1, Faah, ENSMUSG00000028698, Akr1a1, Prdx1, Ccdc163, Mmachc, Dynlt4, ENSMUSG00000095676, Kdm4a, Med8, Szt2, Elovl1, Tmem125, Slc2a1, Gm12898, Foxj3, Frg2f1, Foxo6, Gm8439,
Exo5, Rlf, Gm55994, Macf1, Utp11, Sf3a3, Inpp5b, Stk40, Gm12946, Eva1b, Map7d1, Adprs, Ago3, Psmb2, Sfpq, Tmem35b, Smim12, Yars1, S100pbp, Lck, Mir8119, Iqcc, Khdrbs1, ENSMUSG00000073753, 1700003M07Rik,
Laptm5, Ythdf2, Snora16a, Snhg12, ENSMUSG00000105911, Snora44, ENSMUSG00000064949, ENSMUSG00000080615, Trnau1ap, Rcc1, Snora73a, Snhg3, Smpdl3b, Ppp1r8, Stx12, Gm13033, Slc9a1, Mir5122, Gpatch3, Sfn, Gm25270, Cd52, Srrm1, Grhl3, Pithd1,
Eloa, Luzp1, ENSMUSG00000101493, Capzb, ENSMUSG00000086159, Rcc2, Crocc, Cplane2, Hspb7, Pdpn, Vps13d, Tnfrsf8, Masp2, Lzic, Nmnat1, Pik3cd, Slc25a33, ENSMUSG00000084807, Tnfrsf9, Gm23405, Klhl21, Gm9768, Espn, ENSMUSG00000090057, Kcnab2,
Nphp4, ENSMUSG00000097871, Ssu72, Mrpl20, Ube2j2, Gm16008, Gm25982, Isg15, Cyp51, Dbf4, Magi2, Ptpn12, Gm18830, Gm43215, Fgl2, Armc10, Fbxl13, ENSMUSG00000106269, Srpk2, ENSMUSG00000105987, Tomm7, Snhg26, Gm43389, Nub1, Rheb,
ENSMUSG00000085099, Mapre3, ENSMUSG00000106229, Agbl5, Cgref1, Preb, Slc5a6, Zfp513, Ift172, Gm10463, Fosl2, Yes1, Pisd, Uvssa, Fam53a, ENSMUSG00000097271, Rnf4, Sh3bp2, Trmt44, Acox3, Tbc1d14, Mrfap1, Cpeb2, Gm43020, Gm16014,
Gm43184, Lcorl, ENSMUSG00000088646, Gm40304, Pcdh7, 4932441J04Rik, Arap2, 5830416I19Rik, Tbc1d1, Tlr1, Smim14, Gm43552, ENSMUSG00000107195, Limch1, Tmem33, Gm40314, Slc30a9, Commd8, Gm42569, Nipal1, Ociad1, Cwh43, Sgcb, Gm43799, Snora26,
Dancr, Gm43416, Ppat, Paics, ENSMUSG00000106282, Utp3, Cox18, Pf4, ENSMUSG00000088949, Cxcl10, ENSMUSG00000060183, Gm2673, Scarb2, Mrpl1, Anxa3, Gm42602, Gm42601, Antxr2, Gm42759, ENSMUSG00000089809, Sec31a, Lin54, ENSMUSG00000088742, Wdfy3, ENSMUSG00000106492,
Ptpn13, Nudt9, Gm43545, Spp1, Gm42793, Lrrc8b, Rps15a-ps5, Cdc7, Glmn, Rpap2, Gm43592, Rpl5, Dipk1a, Tmem175, Gak, Idua, ENSMUSG00000072762, A430073D23Rik, Ankle2, ENSMUSG00000104970, Pgam5, Fbrsl1, Gm42596, Chek2, Hscb,
ENSMUSG00000099130, Pitpnb, ENSMUSG00000099219, Gm27680, Alkbh2, Mlec, Cabp1, Sirt4, ENSMUSG00000081282, Bicdl1, Gm14508, Wsb2, Med13l, Gm43785, Gm43274, Rasal1, Gm15749, Oas3, Gm43069, Naa25, Tmem116, Erp29, Aldh2, Gm42879, Acad12,
Tmem120b, Gm15747, Gm42907, Vps33a, Gm42651, Gm43661, Pitpnm2, Gtf2h3, Eif2b1, Scarb1, Bri3bp, Nipsnap2, Psph, Sumf2, Asl, Crcp, Clip2, Gm42884, Ywhag, Vgf, Epo, Gnb2, ENSMUSG00000090873, Sp110-ps2, Nyap1,
Mepce, Zcwpw1, ENSMUSG00000106478, Zkscan1, Zscan21, Zfp113, Zfp157, Get4, Zfand2a, Gm43195, Eif3b, Chst12, Card11, Foxk1, Gm43397, Rac1, Ccz1, ENSMUSG00000093856, Smurf1, Zfp655, D5Ertd605e, Pomp, Slc7a1, ENSMUSG00000087647, Katnal1,
Gm15409, ENSMUSG00000108207, Gm15408, Hmgb1, ENSMUSG00000107271, Gm20488, B3glct, ENSMUSG00000107387, Sdhaf3, Gm26774, Ica1, Samtor, Tes, Gm15473, Capza2, St7, Ing3, Snd1, Mir129-1, Impdh1, Hilpda, Irf5, Smo, Ahcyl2, Smkr-ps,
Nrf1, ENSMUSG00000087846, Zc3hc1, Klhdc10, Lncpint, ENSMUSG00000104030, 2210408F21Rik, Exoc4, Slc35b4, Tmem140, Stmp1, Creb3l2, Adck2, Ndufb2, Gm16272, Trbv1, Gm38276, Trbv5, Trbv12-2, Trbv13-3, Trbv19, Trbv31, Zyx, Gm25283, Rny1,
Pdia4, Gimap8, Gimap4, ENSMUSG00000044867, Gpnmb, Osbpl3, Gm32479, Snx10, Tax1bp1, Gm43966, Cpvl, Nt5c3, Pyurf, Lancl2, Vmn1r39, Gm25260, Gadd45a, E230016M11Rik, Il12rb2, Gm4761, ENSMUSG00000104819, Rmnd5a, Rnf103, Capg, Kcmf1,
Suclg1, Loxl3, Dok1, Bola3, Tet3, B230319C09Rik, Tex261, Nagk, Gm33024, Gm44012, Dusp11, 4930553P18Rik, Gm44089, Timcc, Snrpg, ENSMUSG00000101655, ENSMUSG00000093162, Snrnp27, Aak1, 2610306M01Rik, Gfpt1, Rab43, Isy1, ENSMUSG00000108010, ENSMUSG00000097693,
1810044D09Rik, ENSMUSG00000108574, Ccdc174, Gm44712, Slc25a26, Suclg2, Uba3, Foxp1, Gm44104, Arl8b, Gm44199, Vhl, Vgll4, Gm17482, Tmem40, Hnrnpf, ENSMUSG00000042087, Gm43863, Csgalnact2, Zfp248, Rad52, ENSMUSG00000097831, B4galnt3, Il17ra, ENSMUSG00000093409,
Gm5112, Gm16567, Cd4, Gapdh, ENSMUSG00000107368, Rad51ap1, Ferry3, Ccnd2, Gm4968, Cracr2a, Itfg2, ENSMUSG00000107946, Cd69, Klrc1, ENSMUSG00000108263, ENSMUSG00000107728, Cdkn1b, Emp1, H2aj, ENSMUSG00000105415, Arhgdib, Aebp2, Spx, Ldhb, Cmas,
Etnk1, ENSMUSG00000072677, Sox5os3, Gm22792, Bcat1, Kras, ENSMUSG00000085658, Med21, Klhl42, Gm15767, Amn1, ENSMUSG00000107985, Ndufa3, Tsen34, Mboat7, Rps9, Leng8, D030047H15Rik, Leng9, Ppp1r12c, Ppp6r1, Gm44878, Tmem238, Rpl28, Isoc2b,
Zfp524, Fiz1, Gm44973, Zfp444, Zfp418, Zscan18, Rps5, Zfp324, Zfp446, Zbtb45, Ube2m, Mzf1, Selenow, Napa, Gm45508, Mypop, Mir3100, Opa3, Gm25134, Gm44698, Ercc1, A930016O22Rik, Pvr, ENSMUSG00000090075, Zfp180,
Zfp235, Zfp109, Zfp94, Kcnn4, Smg9, Plaur, Phldb3, Rps19, Zfp574, Pou2f2, Ccdc97, Rab4b, Numbl, ENSMUSG00000084974, Ltbp4, ENSMUSG00000087371, Akt2, Zfp60, Fbl, ENSMUSG00000109015, Eid2b, Plekhg2, Pak4, Mrps12, Sars2,
Hnrnpl, Ech1, Actn4, Zfp84, Gm17199, Zfp27, Mir7668, Gm26920, Zfp566, Zfp146, Gm5113, Cox7a1, Capns1, 1700020L13Rik, Wdr62, Sdhaf1, Hcst, Zbtb32, Tmem147, Tmem147os, Fxyd5, Scn1b, Uba2, Pepd, Dpy19l3,
Uri1, 1600014C10Rik, Pop4, Gm28453, Gm17983, Zfp975, Zfp719, 1700028J19Rik, 2410002F23Rik, Gm28496, Kcnc3, ENSMUSG00000109491, Atf5, ENSMUSG00000074141, Nup62, Pnkp, Ptov1, Irf3, Bcl2l12, Plekha4, Ppp1r15a, ENSMUSG00000003271, ENSMUSG00000109602, Gm14377, Herc2,
Gm34121, Atp10a, Klf13, Gm32633, Adamts17, 4833412C05Rik, Fam169b, ENSMUSG00000086628, Gm44686, Sv2b, 1500012K07Rik, Rlbp1, Fanci, Ap3s2, ENSMUSG00000097699, Gm45206, Hddc3, Man2a2, Furin, Gm44851, Crtc3, Pde8a, Gm10160, Efl1, Saxo2,
Mex3b, ENSMUSG00000109383, Gm44991, Zfand6, 2610206C17Rik, Ctsc, Hikeshi, Pcf11, Gm44633, Gm22226, Nars2, C230038L03Rik, Rsf1, Aamdc, Gm33882, Uvrag, Gm45185, Arrb1, Gm19182, Neu3, P4ha3, Mrpl48, Stard10, ENSMUSG00000110301, Art2b,
Rhog, Or51r1, Trim6, Trim5, Trim12a, Gm15133, Trim30c, Trim30d, Eif3f, Zfp143, ENSMUSG00000073867, Swap70, Rnf141, Zbed5-ps, Btbd10, 1110004F10Rik, ENSMUSG00000087621, Rps15a, Gm45084, Syt17, ENSMUSG00000109404, Eef2k, Polr3e, Slc68a2, Cdr2,
Cog7, Gm44987, Gga2, Plk1, ENSMUSG00000086942, Kdm8, Xpo6, Mir7058, Lat, Atxn2l, Eif3c, Cln3, Apobr, Coro1a, Ypel3, ENSMUSG00000055323, Aldoa, Mvp, Pagr1a, Pagr1b, Maz, Sephs2, Gm44729, ENSMUSG00000108760, Zfp689,
B130055M24Rik, Itgam, ENSMUSG00000108596, Mcmbp, Sec23ip, Zranb1, Edrf1, Mki67, Bnip3, Rpl21-ps13, Or13a19, Or12j3, ENSMUSG00000110092, Bet1l, Ric8a, Gm45785, Pgghg, Pkp3, Rnh1, Irf7, Drd4, Rplp2, Ascl2, Tspan32, Tspan32os,
Tssc4, Kcnq1ot1, Nap1l4, Tnfrsf23, Nadsyn1, Dhcr7, Gm14376, Tpcn2, Pnpla6, Tnfsf13b, Gm44784, 4833411C07Rik, ENSMUSG00000109291, ENSMUSG00000096957, Ing1, Tubgcp3, Lamp1, Champ1, Xkr5, Gm45555, Gm15816, Nsd3, Plpp5, 2310008N11Rik, Gsr,
Gm29243, Micu3, Mir7666, Fgf20, Vps37a, Cnot7, Cfap97, Irf2, Gm16675, Neil3, ENSMUSG00000110289, Psd3, Ints10, Gatad2a, Slc25a42, Il12rb1, Map1s, Ocel1, Ankle1, Abhd8, Fam32a, Ap1m1, Slc35e1, ENSMUSG00000097000, ENSMUSG00000093276,
Hmox1, Mcm5, Arhgap10, ENSMUSG00000097882, Rbmxl1, Mmaa, ENSMUSG00000097174, Anapc10, Abce1, Gm45538, Tecr, Ptger1, Il27ra, Zswim4, Yju2b, Cacna1a, Gm50464, Rnaseh2a, Prdx2, Thsd8, ENSMUSG00000118643, Trir, Tnpo2, Or7c19, Itfg1,
Phkb, N4bp1, Tent4b, Adcy7, Rbl2, Herpud1, Gm15890, Nlrc5, Gm7418, ENSMUSG00000070111, Adgrg1, 4933406B17Rik, Gm31518, Ndrg4, ENSMUSG00000110661, Got2, Nae1, Ca7, Rrad, Gm33023, Cbfb, Matcap1, ENSMUSG00000110611, Elmo3, Fhod1,
Slc9a5, Atp6v0d1, ENSMUSG00000104168, Tsnaxip1, Ranbp10, Thap11, Gm45752, Utp4, Chtf8, Derpc, Nfat5, Gm45900, Atxn1l, Ap1g1, Vac14, Ddx19a, Ddx19b, Aars1, Mlkl, Mon1b, 4933408N05Rik, Cmip, Sdr42e1, Gse1, Mir7687,
Gm28324, ENSMUSG00000097812, Banp, Gm27011, Piezo1, Cdt1, Aprt, Ankrd11, 2810013P06Rik, Spg7, Rpl13, Tubb3, 4732419C18Rik, Gm45866, Fam89a, Sprtn, Exoc8, ENSMUSG00000074026, Tomm20, Rbm34, Gm10722, Casp4, Mmp12, Tmem123, Phxr4,
Cep57, Endod1, Izumo1r, Panx1, Gm25791, Gm24455, Gm24299, ENSMUSG00000106649, Chordc1, Zfp266, Olfm2, Gm50491, ENSMUSG00000097439, Keap1, Spc24, Elof1, ENSMUSG00000111856, Acp5, Gm16164, Herpud2, Gm29642, Gm27201, ENSMUSG00000053889, St3gal4, Tirap,
Gm25630, Slc37a2, Gm48081, Siae, Spa17, Ubash3b, 4930546K05Rik, Oaf, Usp2, Cbl, Bcl9l, Cxcr5, Phldb1, Cd3g, Cd3e, Gm48720, Mpzl2, Jaml, Cep164, Rexo2, ENSMUSG00000110916, Bco2, Il18, Dixdc1, Alg9,
Gm25558, Mir34b, Mir34c, Pou2af1, Fdx1, Hykk, Pstpip1, Hmg20a, Peak1, Gm18996, Ppcdc, Clk3, Pml, Gm47271, Adpgk, Lrrc49, Larp6, ENSMUSG00000052143, Gm5122, ENSMUSG00000111232, 2300009A05Rik, Gm16759, Dennd4a, Hacd3, Parp16,
Clpx, Plekho2, Pif1, Usp3, Ca12, Rps27l, Rora, Anxa2, Bnip2, Sltm, Tcf12, Gm38111, Gm27231, Pigb, Pigbos1, Gsta4, Mto1, Gm17324, Slc17a5, Htr1b, Ttk, Gm29164, Gm25125, Ibtk, ENSMUSG00000103715,
Tpbg, Snx14, Zfp949, Tbc1d2b, Plscr1, Dipk2a, Gm37805, U2surp, Gm28424, Gm50488, ENSMUSG00000100522, Pxylp1, Slc25a36, Stag1, Uba5, Acad11, Poc1a, Mapkapk3, Rassf1, ENSMUSG00000102300, Naa80, Ndufaf3, ENSMUSG00000103103, Ip6k2, Shisa5,
Trex1, Map4, Mir6236, Nbeal2, Gm42470, Lrrfip2, Mlh1, Epm2aip1, Pdcd6ip, Clasp2, Gm47950, Glb1, Tmppe, Ccr4, Cmtm6, Tgfbr2, Gm31410, Gm33460, Gm45897, Myd88, Acaa1a, Csrnp1, ENSMUSG00000111639, Ccr8, Gm24044,
Snora62, 5830454E08Rik, Ctnnb1, Abhd5, Tcaim, Exosc7, Zdhhc3, Sacm1l, Clcn5, Plp2, Praf2, Suv39h1, Psmb7-ps2, Xk, Bcor, AA414768, 5730405O15Rik, Ddx3x, Steep1, Nkrf, Sh2d1a, Ocrl, Elf4, Rtl8b, Ints6l,
ENSMUSG00000085808, Arhgef6, Fgf13, Fmr1, ENSMUSG00000098736, Haus7, Flna, Rpl10, Mir7091, Dnase1l1, Fam3a, Gab3, Rab39b, Gm25421, Dxz4, Pola1, Pdk3, ENSMUSG00000081418, Il2rg, ENSMUSG00000092463, Med12, Ercc6l, Jpx, ENSMUSG00000099189, Ftx,
P2ry10, Tsc22d3, Acsl4, Huwe1, Ubqln2, Eif1ax, Map7d2, Sh3kbp1, Rbbp7, Txlng, Ctps2, Gm15232, Hccs, Atp6v1h, ENSMUSG00000097797, Vcpip1, Gm39590, Snord87, Snhg6, Ncoa2, Il17f, Kcnq5, Smap1, Bag2, Mir5103,
ENSMUSG00000102336, Fam168b, Plekhb2, Hs6st1, Kansl3, ENSMUSG00000106081, Ankrd39, Sema4c, Gm37506, ENSMUSG00000103159, Vwa3b, Inpp4a, ENSMUSG00000102231, Eif5b, Txndc9, Rev1, ENSMUSG00000085391, Npas2, ENSMUSG00000092553, Cnot11, Map4k4, ENSMUSG00000102985, ENSMUSG00000090243, Tpp2, Mettl21c,
Lrtm3, Tex30, Poglut2, Bivm, Gm8357, Stat1, Gls, Asnsd1, Gm28551, Asdurf, Gtf3c3, Pgap1, Ankrd44, ENSMUSG00000103030, Satb2, Kctd18, Orc2, Gm15834, Gm20257, Cflar, Casp8, Stradb, Trak2, Fzd7, Sumo1,
Gm29596, Fam117b, Ica1l, Raph1, ENSMUSG00000102549, Klf7, Gm28981, Mettl21a, Gm28982, Bard1, ENSMUSG00000094050, Smarcal1, Tmbim1, Gm37931, Zfp142, Bcs1l, Cdk5r2, Cnppd1, Retreg2, Dnajb2, Chpf, Tmem198, Stk11ip, Fam124b, Gm36999,
Slc19a3, Trip12, Fbxo36, Ugt1a10, Arl4c, Cops8, Ilkap, Hes6, Per2, Otos, Dusp28, Mterf4, Gm28535, Ano7, Hdlbp, Thap4, Atg4b, D2hgdh, Fam174a, Macir, Gm53038, Gin1, Ppip5k2, Gm28404, Kdsr,
Gli2, Gm29454, Gm27184, Tmem185b, Ccdc93, Ddx18, Actr3, Mcm6, Cxcr4, Cd55, ENSMUSG00000085526, Dyrk3, Eif2d, Elk4, Dstyk, Mdm4, Gm29257, Plekha6, Atp2b4, Chit1, Tmem183a, Cyb5r1, Adipor1, Klhl12, Gm37935,
Elf3, Csrp1, Tmem9, Nek7, Aspm, B3galt2, Cdc73, Rgs2, Tpr, Odr4, Swt1, Trmt1l, Rnf2, Lamc1, Dhx9, C230024C17Rik, Gm28512, Rgsl1, Glul, Gm28286, Gm29282, Stx6, Tdrd5, ENSMUSG00000103705, Axdnd1,
Abl2, Rasal2, Rabgap1l, Rc3h1, Snord47, Gm50452, Gm25789, Snord80, Snord78, ENSMUSG00000105780, Prrc2c, Gm24940, Atp1b1, Xcl1, 1700029M03Rik, Tiprl, Mpc2, Dcaf6, Mpzl1, ENSMUSG00000103242, ENSMUSG00000088618, Cd247, ENSMUSG00000091393, ENSMUSG00000088246, Hsd17b7,
3110045C21Rik, Uap1, Gm37748, Dusp12, Gm26620, Mpz, Sdhc, Ndufs2, Pfdn2, Nit1, Klhdc9, Alyref2, ENSMUSG00000094668, Ly9, Vangl2, Pex19, Pea15a, Cfap45, Ifi208, Gm37706, Akt3, Desi2, Kif26b, Smyd3, Tfb2m,
Cnst, Sccpdh, Psen2, Gm37267, Mir6904, H3f3a, H3f3aos, Gm18036, Pycr2, Tmem63a, Gm37431, Cnih3, Srp9, Degs1, Mtarc1, Iars2, Gm37785, Rrp15, ENSMUSG00000097784, Rps6kc1, Atf3, ENSMUSG00000094131, Hsd11b1, Gm38322, Gm32250,
Plekhg1, Akap12, Fbxo5, Mtrf1l, Lrp11, Pcmt1, Lats1, Ppil4, Ginm1, Ust, Gm31904, Rab32, ENSMUSG00000097007, Utrn, Stx11, Plagl1, Fuca2, Heca, Abracl, Nhsl1, Perp, Il20ra, Slc35d3, Map3k5, Bclaf1,
ENSMUSG00000069713, Pde7b, Myb, ENSMUSG00000110967, Gm33728, ENSMUSG00000037535, ENSMUSG00000097705, ENSMUSG00000097352, Tbpl1, LOC139637970, Snora33, Gm23130, ENSMUSG00000080486, Rps12, Enpp1, Akap7, ENSMUSG00000111950, Ptprk, Ncoa7, Dse, ENSMUSG00000046463, Marcks, Fyn, Rev3l, Slc60a2b,
ENSMUSG00000097890, Mfsd4b3-ps, Gtf3c6, ENSMUSG00000065870, Snord3a, Amd1, Fig4, Ak9, Mical1, Cep57l1, Foxo3, Afg1l, Ostm1, ENSMUSG00000111293, Mtres1, Cd24a, Gm47926, Atg5, Cep85l, Gm47641, Asf1a, Gcc2, Dnajb12, Anapc16, Ascc1,
Spock2, Vsir, Unc5b, Prf1, Eif4ebp2, Ppa1, Tysnd1, Kifbp, ENSMUSG00000105203, ENSMUSG00000088674, 1110002J07Rik, Gm26576, Egr2, 4930545H06Rik, Tmem26, ENSMUSG00000052426, Tfam, Cisd1, Gm46234, Adora2a, Snrpd3, Gucd1, Susd2, Gstt2, Chchd10,
Prmt2, Pofut2, Gm10941, Slx9, Itgb2, Mir1930, Agpat3, ENSMUSG00000112641, Cstb, ENSMUSG00000112623, ENSMUSG00000112842, Gm7842, ENSMUSG00000112674, Mier2, Cdc34, Gm17134, Med16, ENSMUSG00000095023, Arid3a, ENSMUSG00000095615, Abca7, Gpx4, Atp5f1d, Csnk1g2, Mknk2,
Sf3a2, Plekhj1, ENSMUSG00000083808, Thop1, Pias4, Eef2, ENSMUSG00000085779, Apba3, Mrpl54, ENSMUSG00000090230, Mfsd12, Tektip1, Fzr1, Dohh, Nfic, Celf5, S1pr4, AU041133, Gm4924, Glt8d2, Gm47561, 1700028I16Rik, Gm47073, 1500009L16Rik, Nuak1,
Gm47962, Mterf2, Cry1, Ascl4, Fbxo7, ENSMUSG00000097692, 1810014B01Rik, Hsp90b1, ENSMUSG00000092686, Gnptab, Arl1, Gm4925, Scyl2, 1500026H17Rik, Ikbip, Apaf1, Mir7688, Lta4h, Fgd6, Vezt, Gm49628, Plxnc1, Gm48880, Gm33377, Gm33543,
Gm48505, ENSMUSG00000080347, Poc1b, Gm34574, Gm36997, Tmtc2, Gm15663, Ccdc59, Mettl25, E2f7, Zdhhc17, Tbc1d15, Zfc3h1, Kcnmb4, Yeats4, Gm48772, Cpsf6, Rap1b, Dyrk2, ENSMUSG00000112683, Rassf3, Tbk1, Srgap1, Rxylt1, Avpr1a,
Mettl1, Eef1akmt3, Tspan31, A730063M14Rik, Arhgef25, Ddit3, ENSMUSG00000092384, LOC139637967, ENSMUSG00000098057, Coxfa4l2, Stat6, Gm16229, Nab2, Atp5f1b, Snord59a, ENSMUSG00000111947, Gls2, Gm52965, Stat2, Il23a, Cnpy2, Myl6, Rpl41, Suox, Dnajc14,
Ormdl2, Sarnp, Gdf11, Bloc1s1, Drg1, Limk2, Selenom, Smtn, Sf3a1, Ccdc157, Gas2l1, Kremen1, Urgcp, Ube2d-ps, Pgam2, Polm, Ykt6, Zmiz2, Ppia, ENSMUSG00000086839, Purb, Snora9, Hus1, Ikzf1, ENSMUSG00000085652,
Sec61g, ENSMUSG00000085091, Fbxo48, Ppp3r1, Pno1, Dnaaf10, C1d, Spred2, Actr2, Aftph, Tmem17, Gm20456, ENSMUSG00000092626, B3gnt2, Zrsr1, ENSMUSG00000085665, Rel, Gm12062, Rps27a, Clhc1, Acyp2, Psme4, Asb3, Erlec1, Stc2,
Bod1, Nsg2, Npm1, Dock2, Rars1, Nudcd2, Hmmr, Slu7, Ccnjl, Rnf145, ENSMUSG00000083017, Cyfip2, Itk, Med7, Dppa1, Rack1, Gm25296, Trim7, Irgm1, Gm5431, Mgat1, Cnot6, Gfpt2, Gm26542, Hnrnph1,
Clk4, Msantd5l, Rmnd5b, Trappc2b, Sec24a, Xtbd1, Ube2b, Gm12204, Cdkl3, Ppp2ca, ENSMUSG00000086395, Tcf7, Vdac1, Hspa4, Aff4, Uqcrq, Sowaha, ENSMUSG00000054450, Il4, Cdc42se2, Anxa6, Gm2a, Mfap3, Fam114a2, Galnt10,
Gm12247, Zfp39, ENSMUSG00000086063, Mrpl55, 2610507I01Rik, Snap47, Jmjd4, Nlrp3, Pemt, 4930412M03Rik, Rai1, Top3a, Smcr8, Shmt1, Map2k3, Mapk7, Sack1g, Prpsap2, Ulk2, Ncor1, Pigl, Zfp287, Hs3st3b1, Elac2, Stx8,
Pik3r5, Aurkb, Tmem107, Kcnab3, Fxr2, Gm12309, Chrnb1, Fgf11, Spem3, Nlgn2, Tmem95, Kctd11, Gps2, Bcl6b, Pelp1, Arrb2, Mink1, Slc25a11, Rnf167, Rpl23a-ps2, Txndc17, 4933427D14Rik, Gm57849, Med31, 4930563E22Rik,
Mybbp1a, Ankfy1, ENSMUSG00000105756, Tax1bp3, Emc6, Mettl16, Tsr1, Hic1, Mir132, Mir212, 1700016P03Rik, Ovca2, Rtn4rl1, Rpa1, Smyd4, Mir22hg, Mir22, Pitpna, Myo1c, Crk, Ywhae, Vps53, Dbil5, Gemin4, Gosr1,
Trp53i13, Sez6, Fam222b, Pigs, Sarm1, ENSMUSG00000085941, Mir193a, Crlf3, Tefm, Psmd11, Ccl12, Lig3, Gm11423, Nle1, ENSMUSG00000082726, Snord7, Pex12, Taf15, Ccl4, Tada2a, Myo19, Pigw, Gm11443, Med13, Rnft1,
Trim37, Gm11491, ENSMUSG00000096205, ENSMUSG00000098943, ENSMUSG00000105025, ENSMUSG00000098641, ENSMUSG00000104896, Rnf43, Msi2, Nme1, Nme1-nme2, Tob1, Lrrc59, Xylt2, Gm11542, Col1a1, Itga3, Dlx4, Gm11520, Igf2bp1, Gm29202, Snf8, Hoxb9, Skap1, ENSMUSG00000075586,
Gm11537, Cdk5rap3, D030028A08Rik, Sp2, Sp6, Osbpl7, Gm11574, Tbx21, Gm11572, Gm11592, Npepps, Socs7, Pcgf2, Cwc25, Lasp1, B230217C12Rik, Fbxo47, Gm11630, Ikzf3, Ormdl3, Psmd3, ENSMUSG00000085955, Med24, Msl1, Gm12359,
Casc3, Cdc6, Krtap9-21, ENSMUSG00000086163, Hap1, ENSMUSG00000091478, Cnp, Dnajc7, Nkiras2, Dhx58, Hspb9, Cavin1, Naglu, Coasy, Mlx, Retreg3, Tubg1, Wnk4, Becn1, Ifi35, Nbr1, Brca1, Dhx8, Dusp3, Cfap97d1,
Tmem101, Atxn7l3, Ubtf, Grn, Gpatch8, Eftud2, Dnaaf19, Dcakd, Fmnl1, Spata32, Map3k14, ENSMUSG00000078635, Plekhm1, Gosr2, C130046K22Rik, Arf2, Kansl1, ENSMUSG00000082706, Itgb3, Mettl2, Tlk2, ENSMUSG00000099681, LOC115487808, Kcnh6, Map3k3,
Prr29, Ern1, Pecam1, Milr1, Cep95, Ddx5, 1810010H24Rik, ENSMUSG00000099630, Gm15642, Wipi1, Abca8b, ENSMUSG00000087259, Mtnap1, Vcf1, Nat9, Slc38a12, Fdxr, Hid1, ENSMUSG00000085072, Kctd2, Atp5pd, Jpt1, Slc25a19, Tsen54, Caskin2,
Unk, Acox1, Ten1, Prpsap1, Rhbdf2, Septin9, ENSMUSG00000054418, Gm11724, Syngr2, Gm20708, Dnah17, Cbx2, Cbx8, ENSMUSG00000043993, Bahcc1, Actg1, ENSMUSG00000093264, Mir6935, ENSMUSG00000086929, Alyref, Anapc11, Sirt7, Mir6936, Mafg, Aspscr1,
Dus1l, Gm11774, Cd7, Sectm1b, Cybc1, Foxk2, Fn3krp, Metrnl, Rab10os, Dnmt3aos, Efr3b, Adcy3, Cenpo, Ptrhd1, Pfn4, Fam228b, Wdcp, 5033421B08Rik, Pum2, Smc6, Ddx1, Lratd1, Mir6387, Trib2, ENSMUSG00000097580,
Gm48605, Lpin1, Pdia6, ENSMUSG00000113093, Gm49326, Gm47705, ENSMUSG00000113669, Gm47713, Rnaseh1, Tmem18, Dld, Bcap29, Cog5, Hbp1, Pik3cg, Nampt, 9130015A21Rik, Bzw2, Ankmy2, Lrrc72, Dock4, Zfp277, Dnajb9, Mir5627, Hectd1,
Heatr5a, Arhgap5, 1700031P21Rik, Egln3, Mettl28, Srp54a, Psma6, Brms1l, Mipol1, Prps1l3, Sec23a, Trappc6b, Pnn, Klhl28, Togaram1, Prpf39, Fkbp3, Gm47870, Mis18bp1, Rps29, ENSMUSG00000099021, ENSMUSG00000105788, ENSMUSG00000106279, Mgat2, Rpl36al,
Pole2, Gm47545, ENSMUSG00000095776, Vcpkmt, Trim9, ENSMUSG00000112945, Tmx1, Timm9, 2700049A03Rik, Daam1, Ppm1a, Hif1a, Wdr89, Plekhg3, Mir5135, Max, Pals1, Atp6v1d, Eif2s1, Plekhh1, Vti1b, Zfyve26, Rad51b, Gm30025, Erh,
Slc39a9, Gm28370, Pcnx1, Riox1, Gm26571, Acot2, Acot6, Pnma1, Ptgr2, Entpd5, Rnf113a2, Fcf1, Arel1, Acyp1, Gm47817, Jdp2, Gm47863, Ttll5, Erg28, Tgfb3, Gm48008, Snw1, Gtf2a1, Ttc8, Foxn3,
Gm10433, Gm48296, Calm1, Rps6ka5, Tc2n, Trip11, ENSMUSG00000093579, Cpsf2, Ndufb1, Slc24a4, Gm16339, Lgmn, Golga5, ENSMUSG00000095174, Itpk1, Ubr7, Gm20604, Gon7, Gm28051, Asb2, Ddx24, Ifi27l2a, ENSMUSG00000088789, Mir3069, Gm16085,
Cyp46a1, ENSMUSG00000113361, Hsp90aa1, Gm26912, Tecpr2, Cinp, Ankrd9, Inf2, Adss1, Zbtb42, Clba1, Cdca4, Brf1, 9230104M06Rik, Pacs2, Mta1, Ighj1, Ighd4-1, Ighv14-3, ENSMUSG00000103873, Zfp386, Esyt2, Gm48079, Ncapg2, D430020J02Rik,
Sp4, Tasor2, Asb13, Klf6, Idi1, Gm48574, Zmynd11, Mtr, Lgals8, Gm47884, Inhba, Stard3nl, Gm42683, Gm18131, Sfrp4, Gpr141, Zscan12, ENSMUSG00000085331, H2ac22, ENSMUSG00000106281, H2bc11, Zfp322a, Abt1, H2ac10, ENSMUSG00000105109,
H2bc9, H3c7, H4c6, H2bc8, H2bc7, H2ac7, ENSMUSG00000105924, H3c4, H1f2, ENSMUSG00000106595, Gm11339, Cmah, ENSMUSG00000084788, D130043K22Rik, Sox4, Gm11365, Mboat1, 4930519D14Rik, Dusp22, Irf4, A530084C06Rik, Foxf2, Gmds, ENSMUSG00000113965, Serpinb6b,
Nqo2, Prpf4b, ENSMUSG00000113170, 1700011B04Rik, Gm47711, Gm47732, Snrnp48, ENSMUSG00000085759, ENSMUSG00000100071, Edn1, Tbc1d7, Gfod1, Ranbp9, Mcur1, Nup153, Dek, ENSMUSG00000114681, Phf2, ENSMUSG00000086889, Ninj1, Card19, Cenpp, Nol8, Iars1, ENSMUSG00000113399,
Gm33424, Sptlc1, Sfxn1, Thoc3, 4833439L19Rik, Higd2a, Nop16, Rnf44, Unc5a, Nsd1, Grk6, Prr7, Pdlim7, Macroh2a1, Smad5, ENSMUSG00000098328, ENSMUSG00000098614, ENSMUSG00000098732, Hnrnpa0, Qng1, Naa35, Ctla2b, Gm49392, Gm48812, Ptch1,
Gm47418, Zfp367, Gm47513, Slc71a2, ENSMUSG00000110393, Uqcrb, Ramacl, ENSMUSG00000114516, Gm17039, Gm28044, Zfp953, Zfp456, Gm28041, Zfp729b, Zfp729a, ENSMUSG00000114923, Ice1, Lpcat1, Trip13, Brd9, Gm31219, Gm48566, Lysmd3, Rasa1, Tmem167,
Xrcc4, Msh3, Dhfr, F2rl1, Gm48133, Gm48138, Hmgcr, Gm48579, Gm5086, Ptcd2, Mrps27, Bdp1, Serf1, ENSMUSG00000097022, Gm29502, ENSMUSG00000064455, Gm16416, Srek1, Trappc13, Trim23, Shld3, Ppwd1, Cenpk, ENSMUSG00000042590, Zswim6,
Depdc1b, ENSMUSG00000090358, Setd9-ps, Gm15287, Gm48876, Il6st, Gm3226, Plpp1, Mtrex, Dhx29, Snx18, Ndufs4, Paip1, Tmem267, 3110070M22Rik, Zbtb35, ENSMUSG00000114586, ENSMUSG00000084722, Gm6773, Nr1d2, Saysd1, ENSMUSG00000114937, Mrps16, Sec24c, Pofut4,
Ndst2, Dusp13b, Rps24, Gm32307, Zcchc24, 4933413J09Rik, Slmap, Arf4, ENSMUSG00000090861, Tasor, Tkt, Prkcd, Uqcc5, Nisch, Bap1, Phf7, Dnah1, Gm49217, Capn7, Oxnad1, Glud1, Shld2, ENSMUSG00000115431, Gm17173, Txndc16,
Gpr137c, Cdkn3, Cnih1, Gm48933, Cgrrf1, ENSMUSG00000061510, Mir378c, Gm49004, Naa30, Ttc5, Parp2, Rpph1, Tep1, Gm26782, Osgep, Apex1, Mettl17, Zfp219, Gm49086, Tox4, Rab2b, Mettl3, Gm30214, Trav6n-6, Trav10,
Traj26, Traj25, Traj24, Traj23, Traj18, Traj17, Traj16, Traj15, Slc22a17, Pck2, Emc9, Tm9sf1, Ltb4r1, Cbln3, Khnyn, Zmym5, 2410022M11Rik, Ift88, Eef1akmt1, 1700039M10Rik, Rcbtb1, Phf11b, Cab39l, Setdb2, Nup58,
Tnfrsf19, Wdfy2, Mir8098, ENSMUSG00000084465, Defb42, Fdft1, Pinx1, Prss52, 4930471C04Rik, Elp3, Pbk, Ccdc25, Dock5, Polr3d, Mir320, Xpo7, Tsc22d1, Akap11, Naa16, Commd6, Uchl3, Scel, Slain1, Rbm26, ENSMUSG00000115548,
Gm31072, 1700100I10Rik, Gpr180, Dzip1, Dnajc3, Dock9, Ubac2, ENSMUSG00000102112, Gpr18, Tmtc4, Rpl37, Gm10250, Ptger4, ENSMUSG00000115116, Gm20957, Dab2, Nup155, Cplane1, Lmbrd2, Skp2, Mtmr12, Drosha, 6030458C11Rik, Ank, Ropn1l,
Gm49208, Cpq, Rida, Pop1, Polr2k, ENSMUSG00000115811, Gm34150, Gm34529, Ncald, Rrm2b, ENSMUSG00000115249, Gm35167, Cthrc1, Slc25a32, Dcaf13, Rims2, Emc2, Gm10373, Eny2, Nudcd1, Ebag9, Trps1, Mir1907, Taf2, Dscc1,
Mrpl13, Derl1, Tbc1d31, Zhx1, Gm29394, Fbxo32, Fam91a1, Tyw2, Ndufb9, Tatdn1, Washc5, Nsmce2, Gm7086, ENSMUSG00000097493, Lratd2, ENSMUSG00000115752, Kcnq3, Gm27242, Ccn4, Chrac1, Slc45a4, Them6, ENSMUSG00000101132, Gm37042, Zfp41,
Naprt, Ccdc166, Puf60, Parp10, Grina, Smpd5, Exosc4, Sharpin, Maf1, Hgh1, Adck5, Cpsf1, Zftraf1, Gpt, Slc33a2, Arhgap39, Rbfox2, Apol7e, Foxred2, Ift27, Gm49694, Kctd17, Gm49490, Mfng, Gga1,
Lgals1, Triobp, H1f0, Gm49544, Eif3l, Maff, Csnk1e, Sun2, Gm16576, Cbx6, Npcd, Cbx7, ENSMUSG00000088219, ENSMUSG00000105167, Syngr1, Atf4, Gm49553, A430088P11Rik, Sgsm3, Xpnpep3, St13, Ep300, ENSMUSG00000103520, ENSMUSG00000080527, L3mbtl2,
Tef, Csdc2, Pmm1, ENSMUSG00000116157, Xrcc6, Desi1, Gm49489, Ccdc134, Tnfrsf13c, Cenpm, Pheta2, Gm20324, Cyb5r3, Gm49463, Bik, Ttll12, Parvg, Prr5, Phf21b, Siral2, Ttc38, Gtse1, Celsr1, Cerk, ENSMUSG00000086424,
Tbc1d22a, Brd1, Zbed4, Pim3, Plxnb2, Ppp6r2, Sco2, Mapk8ip2, Prickle1, Tmem117, Gm38144, Rapgef3, Slc48a1, Vdr, Pfkm, Senp1, ENSMUSG00000097150, Ddx23, C1ql4, Prpf40b, ENSMUSG00000095635, Fmnl3, Bcdin3d, Cox14, Gm16537,
Dip2b, Atf1, Pou6f1, Gm49492, Smagp, AU021063, Tamalin, A330009N23Rik, Nr4a1, Soat2, Itgb7, Pfdn5, Map3k12, Tarbp2, ENSMUSG00000052414, Atf7, Hnrnpa1, Gpr84, ENSMUSG00000005983, Ift38, ENSMUSG00000103481, Srl, Nmral1, Cdip1, Nudt16l1,
Gm16861, Anks3, Dnaaf8, Glyr1, Ubn1, Sec14l5, ENSMUSG00000087168, Pmm2, Tmem186, Litafd, Clec16a, Socs1, Tnp2, Gm11172, Gm26822, Rsl1d1, 2610020C07Rik, Gspt1, Mir1945, Snx29, Ercc4, Mrtfb, Ntan1, ENSMUSG00000099314, Marf1,
Mir484, Cep20, Pkp2, Mapk1, Ccdc116, Ube2l3, Rimbp3, Hic2, Gm49573, Tmem191, Thap7, Gm49785, Slc25a1, Prodh, Septin5, Gm49601, Cdc45, Ufd1, Hira, Mrpl40, B3gnt5, Abcc5, 2510009E07Rik, Ehhadh, Tra2b,
C730014E05Rik, St6gal1, BC106179, AU015336, Opa1, Wdr53, Fbxo45, Tnk2os, Lrch3, Lmln, Itgb5, Sec22a, Cstdc4, ENSMUSG00000116816, ENSMUSG00000079595, Stfa3, Cd86, Lrrc58, Gsk3b, ENSMUSG00000097576, Timmdc1, Tmem39a, Gm9968, Atp6v1a, Usf3
